Organism: Homo sapiens
Source: Gene Ontology annotations
Aspect: biological process
Evidence codes: TAS traceable author statement

Genes annotated directly (1):
- IRF7 (interferon regulatory factor 7): involved in, TAS PMID:21490621

Further genes annotated to more specific terms (1):
LIG4

GO term: establishment of viral latency
A process by which a virus establishes a latent state within its host, either as an integrated provirus within the host genome or as an episome, where viral genome remains in the cytoplasm or nucleus as distinct objects.
Identifier: GO:0019043
Synonyms: lysogenic commitment
Parent terms: is a viral process; part of viral latency
Child terms with annotated genes: establishment of integrated proviral latency (1)
